Organism: Homo sapiens
Source: Harmonizome dataset GeneRIF Biological Term Annotations
Set type: biological term
Association: gene-biological term associations from literature-supported statements describing functions of genes
Measurement: association by literature curation

Genes (15):
- ADIPOQ (adiponectin, C1Q and collagen domain containing)
- AHR (aryl hydrocarbon receptor)
- APOE (apolipoprotein E)
- CHRNA4 (cholinergic receptor nicotinic alpha 4 subunit)
- CYP3A4 (cytochrome P450 family 3 subfamily A member 4)
- ESR1 (estrogen receptor 1)
- ESR2 (estrogen receptor 2)
- LEP (leptin)
- MUSK (muscle associated receptor tyrosine kinase)
- NOS1AP (nitric oxide synthase 1 adaptor protein)
- PAX9 (paired box 9)
- PDCD1 (programmed cell death 1)
- PPARG (peroxisome proliferator activated receptor gamma)
- SLC6A4 (solute carrier family 6 member 4)
- TLR4 (toll like receptor 4)

Gene set: drawn
